Organism: Rattus norvegicus
Source: Gene Ontology annotations
Aspect: biological process
Evidence codes: IEA electronic annotation; ISO sequence orthology

Genes annotated directly (1):
- Dtd2 (D-aminoacyl-tRNA deacylase 2): involved in, ISO

Genes annotated directly: involved in, IEA (12):
Aars1, Aars2, Aarsd1, Dtd1, Iars1, Iars2, Lars1, Lars2, Prorsd1, Tars2, Vars1, Vars2

GO term: aminoacyl-tRNA metabolism involved in translational fidelity
Any process which detects an amino-acid acetylated tRNA is charged with the correct amino acid, or removes incorrect amino acids from a charged tRNA. This process can be performed by tRNA synthases, or by subsequent reactions after tRNA aminoacylation.
Identifier: GO:0106074
Parent terms: is a tRNA metabolic process; is a regulation of translational fidelity
